Gene list: 17313671-SuppTable1d
Species: Homo sapiens
Database: Harmonizome dataset GeneSigDB Published Gene Signatures
Study: PMID:17313671
Link: http://genesigdb.org/genesigdb/signaturedetail.jsp?signatureId=17313671-SuppTable1d
Set type: PubMedID
Association: gene-PubMedID associations by PubMedID of publication reporting gene signature
Measurement: association by data aggregation

Genes (19):
- MCM2 (minichromosome maintenance complex component 2)
- E2F5 (E2F transcription factor 5)
- NEK2 (NIMA related kinase 2)
- CSNK2B (casein kinase 2 beta)
- FASTKD4 (FASTK mitochondrial RNA regulator 4)
- DGKA (diacylglycerol kinase alpha)
- CCNE1 (cyclin E1)
- ARHGAP1 (Rho GTPase activating protein 1)
- CDC16 (cell division cycle 16)
- ATR (ATR checkpoint kinase)
- DNPH1 (2'-deoxynucleoside 5'-phosphate N-hydrolase 1)
- CCND2 (cyclin D2)
- MCM5 (minichromosome maintenance complex component 5)
- SRSF7 (serine and arginine rich splicing factor 7)
- IFI16 (interferon gamma inducible protein 16)
- CDK10 (cyclin dependent kinase 10)
- IMPDH1 (inosine monophosphate dehydrogenase 1)
- SIPA1 (signal-induced proliferation-associated 1)
- PLK3 (polo like kinase 3)
